Set: Melanocytoma
Species: Homo sapiens
Database: Harmonizome dataset DisGeNET Gene-Disease Associations
Link: https://www.disgenet.org/browser/0/1/0/C0334431
Set type: disease
Association: gene-disease associations curated from genetic association studies
Measurement: genetic association by data aggregation from genome-wide association and other genetic association studies

Genes (16):
- BRAF (B-Raf proto-oncogene, serine/threonine kinase)
- CCND1 (cyclin D1)
- CRTC1 (CREB regulated transcription coactivator 1)
- CYSLTR2 (cysteinyl leukotriene receptor 2)
- DCTN6 (dynactin subunit 6)
- GNA11 (G protein subunit alpha 11)
- GNAQ (G protein subunit alpha q)
- IFI27 (interferon alpha inducible protein 27)
- NRAS (NRAS proto-oncogene, GTPase)
- NTRK3 (neurotrophic receptor tyrosine kinase 3)
- PSMD9 (proteasome 26S subunit, non-ATPase 9)
- SCAPER (S-phase cyclin A associated protein in the ER)
- TICAM2 (TIR domain containing adaptor molecule 2)
- TMED7 (transmembrane p24 trafficking protein 7)
- TMED7-TICAM2 (TMED7-TICAM2 readthrough)
- ZNRD2 (zinc ribbon domain containing 2)
